Anaplastic astrocytoma
Homo sapiens, Enrichr library Rare Diseases AutoRIF ARCHS4 Predictions

Set type: genes associated with a disease
Resource: https://amp.pharm.mssm.edu/geneshot/

Genes (200):
ABCC1 ABCD1 ABL1 ACIN1 ADAR ADORA2A AKT1S1 AMPD3 ANAPC2 ANKRD52 AP1B1 AP3D1 AP5Z1 APH1A ARHGAP31 ARHGEF11 ARHGEF2 ATP13A3 ATXN2L ATXN7L3 B4GALT5 BAG6 BCL3 BLTP2 C1QC
CALR CAPZB CARM1 CCAR2 CCDC71 CD81 CEBPB CENPB CH507-9B2.1 CHMP4B CHPF2 CIC CLCN7 CLPTM1 CMTR1 CNOT3 CPSF7 CTSB CTSZ CYFIP1 DCAF15 DENND5A DHX38 DNM2 DOT1L
EHD1 EIF3B EIF4G1 ELF4 ELL EMILIN2 EPOP ERF FBRS FBXL19 FCGRT FLII FURIN GAA GAK GANAB GATAD2A GCN1 GNAI2 GNB2 GPR84 GRAMD1A GRINA GRN HCFC1
HELZ2 HIRA HNRNPL HNRNPUL1 HTT ICAM1 IER3 IGF2R INF2 INPPL1 INSIG1 INTS1 ISY1-RAB43 KDM5C KHSRP KLF16 LAMP1 LASP1 LMNB1 LRP1 MAFG MAN2B1 MAPKAPK2 METRNL MGAT1
MGAT4B MMP14 MMP19 MOGS MSC MYH9 MYO9B NACC1 NAGLU NCOR2 NDST1 NECTIN2 NEK6 NELFB NFKB1 NFKB2 NFKBIE NINJ1 NOP9 NUCB1 OGFR PACSIN2 PCNX3 PFKFB3 PHRF1
PI4K2B PIM3 PLAUR PLEKHM2 PLEKHO2 PNPLA6 PPIF PPP6R1 PRRC2A PSAP PTBP1 PTPN1 RAB35 RAB5C RAB7B RAPGEF1 RELB REXO1 RNF19B SART1 SBF1 SBNO2 SCAF1 SDF4 SEC16A
SEC61A1 SENP3 SEPTIN9 SIRPA SLC15A3 SLC39A7 SLC4A2 SMG5 SOCS3 SPHK1 SPSB1 SQOR SRC STRN4 SUPT6H SZRD1 TAOK2 TATDN2 TBC1D2B TFE3 TICAM1 TLN1 TMEM127 TMEM259 TMEM63B
TNIP1 TOM1 TRAF1 TRAPPC10 TRIM25 TRIM28 TRIP10 TRRAP TSPAN4 TTYH3 U2AF2 UBE2Z UNC93B1 UPF1 USF2 USP12 VAC14 WDR1 WDR81 XAB2 ZC3H12A ZC3H7B ZDHHC5 ZNF710 ZNF865
